Gene list: PMC7455496-aaz7809 Table S2.xlsx-down Genes Upon coculture-TCR8 CD8
Species: Homo sapiens
Database: Enrichr library Rummagene signatures
Study: PMC7455496
Set type: gene sets mined from supplementary tables of open-access papers
Resource: https://rummagene.com/

Labelled down (289):
SIRPG, CALR, DPH3, TACC3, LLPH, UBE2E3, TMED9, GGNBP2, PTPN9, KPNA2, CHMP6, NCAPD3, APEH, TMEM230, HMGN3, RNF7, KIF2C, RRP1B, PTMS, SPINK2, ELOF1, EPRS1, DUSP23, ZNF672, CDCA3,
ATRX, SLC35A4, AGPAT2, H3-3A, AURKA, MVB12A, GGH, INO80E, PTRH1, USB1, RALB, GALT, HJURP, MBNL1, SPTSSA, PYHIN1, SRSF5, SEC61B, TRIM47, NUF2, GPR65, IDH3G, LY6E, CHID1, H1-10,
MVD, ZDHHC3, DCPS, CYB5A, BZW1, AKT1, DPM2, STK26, CNIH1, SYPL1, SMS, FAM111A, EMC9, POMC, GADD45B, PPIE, CNTRL, HMMR, CEBPG, H1-3, UBE2F, SFXN1, CCNB2, TRIOBP, POU2F2,
USP22, PRADC1, HLA-DRA, GATA3, CD38, SIRPB1, HDAC2, DLGAP5, YME1L1, ZFAND1, SUDS3, HIGD1A, SELENOK, ST3GAL2, PAQR4, TMED10, H1-4, RRS1, WSB2, CD151, M6PR, U2SURP, ATOX1, EIF4A1, THAP7,
CKAP5, MND1, ITGAX, GNGT2, CRELD2, POP5, PABIR2, RFK, NCAPG2, CD300A, MAGOHB, CITED4, TNFRSF4, FBXL15, NAE1, SAE1, SIPA1, ATP1A1, DUSP5, LYRM2, CMSS1, FXN, LMF2, HMG20B, LYPLA2,
RUVBL2, DECR1, TFRC, LRRC59, DRAXIN, ZC3H15, EXOSC8, LUC7L3, NPM3, PSMD13, ARGLU1, PRRC2C, NANS, SNX6, HACD4, CD69, IMPDH1, BAG6, TACC1, ELAVL1, LRRC45, COMMD5, NCAPH2, IFITM3, ORC6,
NELFCD, HADH, PPP2R5A, ACSL6, LSM12, HUWE1, CYB561D2, ALOX5AP, PRR13, SLC39A4, EPS8L2, HOPX, MNDA, RBM42, FAM204A, CYBC1, KIF11, CZIB, CD79B, UBAC1, UBASH3B, BDH1, SRRM2, PDS5A, CCR1,
PARD6A, SVBP, TTF2, BAG1, JUNB, FBXO5, PAPOLA, PPCDC, UBE2J1, CTBP1, MPHOSPH6, MCRIP2, FBXO6, HNRNPU, MFF, CAPN1, CDC42, RBBP6, KCNN4, ARHGAP4, CDC123, KIF20B, CD59, SDF2L1, AP1S2,
IER3, NACC1, LYRM4, RAB11FIP1, PIF1, RCN2, AHNAK, DDB1, LTB4R, CSRP1, CAST, GSDMD, ZNF106, GRN, MAPK13, CASP1, TMEM14A, WDR83OS, DENR, MCM10, MIF4GD, PNKD, DNAJB11, LAG3, KIAA1143,
H1-2, LMAN1, STK16, CCNB1, PLGRKT, ABI2, H3-5, TBX21, TOR2A, PDIA6, PFKP, IFRD2, NR2C2AP, HMGXB4, ARHGAP11A, PRR11, SH3BP2, ARMC10, PIGS, PRR14, LIG1, RBCK1, RECQL, CKAP2L, TCOF1,
TRA2B, SRGN, SRRT, IFITM2, HPGD, EIF4G2, SLC75A1, NOLC1, BCL7B, CENPE, TMX1, FAM131C, HNRNPH1, ISG15, DBF4, DDA1, ISCA2, LYRM1, PSMF1, CCNF, CREB3, STT3B, MMD, PLK1, BNIP3,
CARD11, CPA5, EZH2, ISG20, SHKBP1, PTPMT1, HCFC1, MYDGF, DPH3P1, SDHAF3, HIC1, EIF2AK1, OAS3, HMGCS1
